Organism: Rattus norvegicus
Source: Gene Ontology annotations
Aspect: molecular function
Evidence codes: IBA biological aspect of ancestor; IDA direct assay; IEA electronic annotation; ISO sequence orthology

Genes annotated directly (1):
- Dhps: enables, IDA PMID:7721768; IEA; IBA; ISO

GO term: deoxyhypusine synthase activity
Catalysis of the reaction: [eIF5A-precursor]-lysine + spermidine = [eIF5A-precursor]-deoxyhypusine + propane-1,3-diamine. Four sub-reactions have been identified,in which the intermediates remain tightly associated with the enzyme: spermidine + NAD+ = dehydrospermidine + NADH; dehydrospermidine + [enzyme]-lysine = N-(4-aminobutylidene)-[enzyme]-lysine + propane-1,3-diamine; N-(4-aminobutylidene)-[enzyme]-lysine + [eIF5A-precursor]-lysine = N-(4-aminobutylidene)-[eIF5A-precursor]-lysine + [enzyme]-lysine; N-(4-aminobutylidene)-[eIF5A-precursor]-lysine + NADH + H+ = [eIF5A-precursor]-deoxyhypusine + NAD+.
Identifier: GO:0034038
Parent terms: is a transferase activity, transferring alkyl or aryl (other than methyl) groups
